Organism: Drosophila melanogaster
Source: Gene Ontology annotations
Aspect: molecular function
Evidence codes: IBA biological aspect of ancestor; IEA electronic annotation; ISS sequence or structural similarity

Genes annotated directly (1):
- CG11899 (uncharacterized protein): enables, IEA; ISS; IBA

GO term: O-phospho-L-serine:2-oxoglutarate transaminase activity
Catalysis of the reaction: O-phospho-L-serine + 2-oxoglutarate = 3-phosphonooxypyruvate + L-glutamate.
Identifier: GO:0004648
Synonyms: O-phospho-L-serine:2-oxoglutarate aminotransferase activity
Parent terms: is a transaminase activity
